microRNA set: Endometrium
Species: Homo sapiens
Database: miEAA, miRWalk Organs mature

microRNAs (8):
- hsa-miR-153-3p
- hsa-miR-183-5p
- hsa-miR-186-5p
- hsa-miR-196b-5p
- hsa-miR-27a-3p
- hsa-miR-29c-3p
- hsa-miR-9-5p
- hsa-miR-96-5p
